Organism: Homo sapiens
Source: TFLink, small- and large-scale evidence (part 1 of 2)

Targets (6024):
A3GALT2, AAGAB, AAK1, AAMDC, AAMP, AANAT, AAR2, AARS1, AARS2, AASDH, ABCA1, ABCA10, ABCA3, ABCA7, ABCB6, ABCB8, ABCB9, ABCC3, ABCD3, ABCD4, ABCF2, ABCF3, ABCG1, ABCG4, ABCG5,
ABCG8, ABHD10, ABHD11, ABHD12, ABHD13, ABHD14A-ACY1, ABHD15, ABHD16A, ABHD17B, ABHD2, ABHD3, ABHD8, ABI1, ABL1, ABLIM1, ABRACL, ABT1, ABTB1, ABTB2, ACAA1, ACACA, ACAD9, ACADSB, ACAP3, ACBD3,
ACBD4, ACBD5, ACBD6, ACER2, ACIN1, ACKR2, ACLY, ACO1, ACO2, ACOT11, ACOT13, ACOT8, ACOT9, ACOX1, ACOX3, ACP2, ACP6, ACSF2, ACSF3, ACSL1, ACSL3, ACSL5, ACSM3, ACSS2, ACTB,
ACTL6A, ACTMAP, ACTN4, ACTR1B, ACTR2, ACTR3, ACTR3B, ACTR3C, ACTR6, ACTRT3, ACVR1, ACY1, ACY3, ACYP1, ACYP2, ADAM17, ADAM22, ADAM8, ADAM9, ADAMTS17, ADAMTS6, ADAMTSL4, ADAP1, ADAP2, ADARB1,
ADAT2, ADCY7, ADD1, ADD3, ADGRF1, ADGRF2P, ADGRF3, ADGRF4, ADGRG3, ADGRG7, ADGRL2, ADH1B, ADH1C, ADH4, ADH5, ADHFE1, ADK, ADM, ADNP, ADPGK, ADPRHL1, ADPRM, ADPRS, ADRA1D, ADRM1,
ADSL, ADSS1, ADSS2, AFF1, AFF4, AFG1L, AFG2A, AFG2B, AFG3L2, AFTPH, AGA, AGAP1, AGBL2, AGBL5, AGFG1, AGK, AGL, AGMO, AGO2, AGPS, AGRN, AGT, AGTPBP1, AHCTF1, AHCY,
AHCYL1, AHNAK, AHR, AHRR, AIDA, AIFM1, AIFM2, AIG1, AJM1, AJUBA, AK6, AK9, AKAP1, AKAP11, AKAP3, AKAP8, AKAP8L, AKAP9, AKIRIN1, AKIRIN2, AKNA, AKNAD1, AKR1A1, AKR1C3, AKR1C4,
AKT1S1, AKT2, ALAD, ALAS1, ALCAM, ALDH16A1, ALDH18A1, ALDH1A2, ALDH2, ALDH3A1, ALDH3B1, ALDH4A1, ALDH7A1, ALDOA, ALG1, ALG10B, ALG14, ALG1L1P, ALG3, ALG5, ALG9, ALKBH1, ALKBH2, ALKBH3, ALKBH5,
ALOXE3, ALYREF, AMDHD1, AMDHD2, AMIGO2, AMIGO3, AMN1, AMOTL2, AMPD3, ANAPC13, ANAPC2, ANAPC4, ANAPC5, ANG, ANGEL1, ANGPTL4, ANK3, ANKAR, ANKHD1, ANKHD1-EIF4EBP3, ANKIB1, ANKLE2, ANKMY1, ANKMY2, ANKRD1,
ANKRD11, ANKRD12, ANKRD13A, ANKRD13C, ANKRD13C-DT, ANKRD13D, ANKRD16, ANKRD17, ANKRD22, ANKRD24, ANKRD26, ANKRD37, ANKRD40, ANKRD40CL, ANKRD46, ANKS1A, ANKUB1, ANKZF1, ANLN, ANO6, ANO8, ANP32A, ANP32B, ANP32E, ANTXR2,
ANXA1, ANXA10, ANXA11, ANXA2, ANXA3, ANXA4, ANXA9, AOPEP, AOX1, AP1AR, AP1G1, AP1M1, AP1M2, AP1S3, AP2A1, AP2M1, AP2S1, AP3D1, AP3S1, AP3S2, AP4B1, AP4E1, AP4M1, AP5M1, AP5S1,
AP5Z1, APBA3, APBB2, APC2, APEX1, API5, APIP, APLF, APLP2, APOBEC1, APOE, APOLD1, APOOL, APPBP2, APPL2, APRT, APTX, AQP11, AQP3, AQP5, AQP7, AQR, ARAF, ARAP1, ARAP2,
ARB2A, AREG, AREL1, ARFGAP1, ARFGAP2, ARFIP1, ARFIP2, ARFRP1, ARHGAP1, ARHGAP10, ARHGAP12, ARHGAP19, ARHGAP21, ARHGAP26, ARHGAP32, ARHGAP4, ARHGAP40, ARHGAP45, ARHGDIA, ARHGDIB, ARHGDIG, ARHGEF1, ARHGEF10L, ARHGEF11, ARHGEF12,
ARHGEF16, ARHGEF17, ARHGEF2, ARHGEF28, ARHGEF3, ARHGEF37, ARHGEF38, ARHGEF9, ARID1A, ARID1B, ARID2, ARID3A, ARID4B, ARID5B, ARIH1, ARIH2, ARL1, ARL14, ARL14EP, ARL14EPL, ARL16, ARL2, ARL2-SNX15, ARL2BP, ARL4A,
ARL5A, ARL5B, ARL6IP1, ARL6IP4, ARL6IP5, ARL6IP6, ARL8B, ARMC1, ARMC5, ARMC7, ARMH1, ARMH3, ARNT, ARPC1A, ARPC1B, ARPC3, ARPC4, ARPC4-TTLL3, ARPC5L, ARPIN, ARPIN-AP3S2, ARRB2, ARRDC2, ARRDC3, ARRDC4,
ARSD, ARSJ, ARV1, ARVCF, ASAH1, ASAP1, ASAP2, ASB6, ASB7, ASCC2, ASDURF, ASF1A, ASH1L, ASL, ASNS, ASNSD1, ASPH, ASPM, ASPSCR1, ASXL1, ASXL2, ATAD1, ATAD2, ATAD2B, ATAD3A,
ATAD3B, ATAD5, ATAT1, ATF3, ATF6, ATF7, ATF7-NPFF, ATG10, ATG101, ATG12, ATG13, ATG16L1, ATG16L2, ATG2A, ATG3, ATG7, ATG9A, ATL1, ATL2, ATMIN, ATOSB, ATP10B, ATP10D, ATP13A1, ATP13A4,
ATP1B1, ATP1B3, ATP2A2, ATP2B1, ATP2B4, ATP5F1B, ATP5F1D, ATP5F1E, ATP5MC1, ATP5MC2, ATP5MC3, ATP5MF-PTCD1, ATP5MG, ATP5MK, ATP5PD, ATP6AP1, ATP6AP1L, ATP6V0A1, ATP6V0C, ATP6V0D1, ATP6V1A, ATP6V1C1, ATP6V1H, ATP7A, ATP8A1,
ATP8B1, ATP8B3, ATPSCKMT, ATR, ATRN, ATXN1, ATXN1L, ATXN2, ATXN2L, ATXN7L1, AUNIP, AUP1, AURKA, AURKAIP1, AVPI1, AXL, B3GALNT2, B3GALT4, B3GALT6, B3GAT3, B3GLCT, B4GALT2, B4GALT4, B4GALT5, B4GALT7,
B4GAT1, BAG1, BAG2, BAG3, BAG5, BAG6, BAHCC1, BAIAP2, BAIAP2L1, BAIAP2L2, BAK1, BAP1, BAP18, BATF, BAX, BAZ1B, BAZ2A, BAZ2B, BBC3, BBLN, BBOX1, BBS1, BBS10, BBS12, BBS4,
BBX, BCAM, BCAN, BCAP29, BCAP31, BCAR1, BCAR3, BCAS1, BCAS2, BCAS4, BCAT2, BCCIP, BCKDK, BCL10, BCL11B, BCL2L1, BCL2L12, BCL2L15, BCL2L2, BCL3, BCL6, BCL9, BCL9L, BCLAF1, BDH1,
BDH2, BEND3, BEST1, BEST3, BET1L, BFSP1, BGLAP, BHLHE40, BHLHE41, BICD1, BICDL1, BICRA, BICRAL, BIN1, BIRC2, BIRC3, BIRC6, BKGD, BLCAP, BLNK, BLOC1S3, BLOC1S5, BLOC1S5-TXNDC5, BLOC1S6, BLTP2,
BLTP3A, BLVRB, BMAL2, BMF, BMPR1A, BMPR2, BMS1, BNIP1, BOD1, BOD1L1, BOLA1, BOLA3, BORA, BORCS5, BORCS7, BORCS7-ASMT, BORCS8, BPHL, BPIFC, BPNT1, BPTF, BRAT1, BRCA1, BRCC3, BRD2,
BRD9, BRI3, BRI3BP, BRICD5, BRINP2, BRIP1, BROX, BRPF3, BRSK2, BRWD3, BSCL2, BSDC1, BSG, BST2, BTAF1, BTBD1, BTBD10, BTBD16, BTBD19, BTBD2, BTBD8, BTC, BTF3L4, BTG1, BTK,
BTRC, BUD13, BUD31, BYSL, BZW1, BZW2, C10orf90, C11orf24, C11orf52, C11orf65, C11orf68, C11orf71, C11orf86, C11orf91, C11orf98, C12orf57, C12orf60, C12orf76, C13orf46, C14orf119, C14orf93, C15orf40, C15orf61, C15orf62, C17orf113,
C17orf75, C18orf21, C18orf32, C19orf33, C19orf38, C19orf44, C19orf73, C1orf116, C1orf159, C1orf174, C1orf21, C1orf210, C1orf226, C1orf232, C1orf74, C1RL, C20orf96, C21orf91, C2CD2L, C2CD5, C2orf15, C2orf42, C2orf68, C2orf76, C2orf92,
C3orf36, C3orf52, C4BPA, C4BPB, C4orf36, C4orf46, C4orf51, C5AR1, C5orf15, C5orf34, C5orf52, C5orf67, C6orf120, C6orf132, C6orf141, C6orf52, C6orf62, C7orf25, C7orf57, C8orf44, C8orf76, C8orf82, C9, C9orf72, C9orf85,
CA11, CA13, CA2, CAAP1, CAB39, CAB39L, CABLES2, CABYR, CACNA1A, CACNG1, CACYBP, CAD, CADM2, CAGE1, CALB2, CALCOCO1, CALHM5, CALM1, CALM2, CALM3, CALR, CALR3, CAMK2D, CAMKMT, CAMLG,
CAMSAP2, CAMTA2, CAND1, CANT1, CAPN10, CAPN2, CAPN5, CAPN6, CAPN8, CAPNS1, CAPRIN1, CAPRIN2, CAPZA1, CAPZA2, CAPZB, CARD10, CARD14, CARD19, CARD9, CARF, CARS2, CASC3, CASD1, CASKIN2, CASP4,
CASP6, CASP8, CASTOR1, CASTOR3P, CASZ1, CATSPERB, CATSPERD, CATSPERG, CAV1, CAVIN1, CBL, CBLC, CBLL1, CBR3, CBX3, CBX4, CBX5, CBY1, CC2D2B, CCAR1, CCDC102B, CCDC106, CCDC107, CCDC117, CCDC12,
CCDC124, CCDC127, CCDC138, CCDC148, CCDC15, CCDC159, CCDC171, CCDC174, CCDC18, CCDC183, CCDC186, CCDC192, CCDC198, CCDC24, CCDC28B, CCDC3, CCDC33, CCDC38, CCDC40, CCDC59, CCDC6, CCDC62, CCDC7, CCDC70, CCDC77,
CCDC78, CCDC80, CCDC82, CCDC83, CCDC85B, CCDC85C, CCDC86, CCDC9, CCDC90B, CCDC92, CCDC97, CCDC9B, CCN1, CCN2, CCN5, CCNA2, CCNB3, CCNC, CCND1, CCND3, CCNE2, CCNG2, CCNI, CCNK, CCNL1,
CCNL2, CCNP, CCNT1, CCNT2, CCNYL1, CCRL2, CCSER1, CCT4, CCT5, CCT6A, CCT7, CCT8, CD151, CD164, CD22, CD274, CD276, CD2BP2, CD320, CD36, CD46, CD52, CD55, CD58, CD63,
CD68, CDA, CDC123, CDC16, CDC20, CDC25A, CDC25C, CDC26, CDC34, CDC37L1, CDC40, CDC42BPA, CDC42EP1, CDC42EP4, CDC42SE1, CDC45, CDC50A, CDC6, CDC73, CDCA3, CDCA7, CDCA7L, CDCA8, CDH1, CDH26,
CDHR4, CDIPT, CDK1, CDK11A, CDK11B, CDK12, CDK13, CDK16, CDK5, CDK5R1, CDK5RAP1, CDK5RAP2, CDK5RAP3, CDK8, CDKAL1, CDKL3, CDKN1A, CDKN1B, CDKN2AIP, CDKN2B, CDKN2C, CDKN2D, CDON, CDS1, CDS2,
CDT1, CDV3, CEACAM1, CEACAM18, CEACAM19, CEACAM5, CEBPA, CEBPB, CEBPD, CEBPZ, CELF3, CELSR1, CELSR3, CEMP1, CENPC, CENPE, CENPF, CENPK, CENPL, CENPN, CENPP, CENPQ, CENPS, CENPS-CORT, CENPU,
CENPW, CEP112, CEP120, CEP135, CEP162, CEP164, CEP192, CEP250, CEP350, CEP55, CEP57L1, CEP63, CEP72, CEP76, CEP78, CEP89, CEP95, CES2, CETN3, CFAP107, CFAP141, CFAP144, CFAP20, CFAP221, CFAP418,
CFAP45, CFAP53, CFAP68, CFAP69, CFAP77, CFAP92, CFAP96, CFAP97, CFAP97D1, CFDP1, CFL1, CFLAR, CGN, CHAC1, CHAF1A, CHAMP1, CHCHD1, CHCHD2, CHCHD4, CHCHD6, CHCHD7, CHCT1, CHD1, CHD1L, CHD2,
CHD6, CHD7, CHD8, CHDH, CHEK1, CHID1, CHKA, CHMP1B, CHMP2A, CHMP3, CHMP4B, CHMP4C, CHMP5, CHP1, CHPF, CHRAC1, CHRD, CHRM3, CHRNA9, CHST11, CHTF18, CHTF8, CHUK, CIAO1, CIAO2A,
CIAO2B, CIAPIN1, CIB1, CIC, CIITA, CILK1, CIMIP2C, CIP2A, CIPC, CIRBP, CISD3, CITED1, CITED2, CIZ1, CKB, CKS1B, CKS2, CLASP1, CLCF1, CLCN2, CLCN3, CLCN6, CLDN1, CLDN11, CLDN16,
CLDN3, CLDN4, CLDN6, CLDND1, CLGN, CLIC2, CLIC3, CLIC4, CLIP1, CLIP4, CLK1, CLK3, CLK4, CLMB, CLN6, CLNS1A, CLP1, CLPTM1L, CLRN3, CLSTN1, CLTA, CLTB, CLTC, CMC1, CMC2,
CMC4, CMPK1, CMPK2, CMTM4, CMTM8, CMTR2, CNBD2, CNBP, CNEP1R1, CNGA1, CNGA4, CNIH2, CNIH3, CNIH4, CNKSR1, CNNM3, CNOT10, CNOT11, CNOT12, CNOT2, CNOT6, CNOT6L, CNPY4, COA1, COA4,
COA6, COA7, COA8, COASY, COBLL1, COG2, COG3, COG4, COG5, COG7, COIL, COL16A1, COL20A1, COL4A1, COL4A2, COMMD1, COMMD2, COMMD4, COMMD6, COMMD9, COMT, COP1, COPB1, COPB2, COPE,
COPS2, COPS4, COPS5, COPS7A, COPS7B, COQ10B, COQ4, COQ5, COQ8B, COQ9, CORO1B, CORO1C, CORO2A, COTL1, COX11, COX15, COX16, COX17, COX18, COX20, COX5A, COX7C, COXFA4, COXFA4L2, CPA3,
CPAP, CPEB3, CPEB4, CPED1, CPNE1, CPOX, CPSF1, CPSF2, CPSF4, CPSF4L, CPSF6, CPT1C, CPT2, CRACD, CRACR2B, CRADD, CRBN, CRCP, CREB1, CREB3, CREB3L4, CREB5, CREBL2, CREBRF, CRELD1,
CRIP1, CRIP2, CRIPAK, CRK, CRKL, CRLS1, CRPPA, CRTC2, CRY2, CRYBG1, CRYBG2, CRYBG3, CRYL1, CRYZ, CS, CSDE1, CSF3, CSGALNACT2, CSKMT, CSNK1A1, CSNK1D, CSNK1E, CSNK1G1, CSNK1G3, CSNK2A1,
CSPP1, CSTA, CSTB, CSTF1, CSTF2, CSTF3, CT62, CTBP1, CTC1, CTCF, CTDNEP1, CTDSP1, CTDSP2, CTDSPL, CTDSPL2, CTH, CTNNA1, CTNNB1, CTNNBL1, CTR9, CTSA, CTSB, CTSC, CTSD, CTSH,
CTTN, CTTNBP2NL, CTU1, CTU2, CTXN1, CUEDC1, CUEDC2, CUL1, CUL2, CUL3, CUL4A, CUL5, CUL7, CUL9, CUX1, CWC15, CWC25, CWC27, CWF19L1, CWF19L2, CXCL1, CXCL2, CXCL8, CXCL9, CXorf38,
CXXC4, CYB561, CYB561A3, CYB561D1, CYB5D1, CYB5D2, CYBA, CYCS, CYP1B1, CYP20A1, CYP24A1, CYP26A1, CYP27A1, CYP2B6, CYP2R1, CYP2S1, CYP3A5, CYP4F12, CYP4F3, CYP4V2, CYREN, CYRIB, CYSRT1, CYTIP, CZIB,
DAAM1, DAB1, DACT3, DAGLB, DAP3, DAPK3, DAPP1, DAXX, DAZAP1, DBF4, DBF4B, DBI, DBN1, DBNDD2, DBNL, DBP, DBR1, DBT, DCAF1, DCAF11, DCAF13, DCAF17, DCAF5, DCAF6, DCAF8,
DCBLD2, DCDC2B, DCLRE1B, DCP1A, DCPS, DCTN1, DCTPP1, DCUN1D2, DCUN1D3, DCUN1D4, DDAH2, DDB1, DDB2, DDC, DDI2, DDIAS, DDIT3, DDIT4, DDR1, DDX10, DDX18, DDX19B, DDX21, DDX23, DDX25,
DDX27, DDX31, DDX41, DDX46, DDX47, DDX49, DDX5, DDX50, DDX51, DDX54, DDX55, DDX59, DDX6, DEAF1, DEDD, DELEC1, DENND1B, DENND2D, DENND3, DENND4A, DENND4B, DENND5B, DENR, DEPDC4, DEPDC5,
DEPP1, DEPTOR, DERA, DERL1, DERL2, DERPC, DESI2, DET1, DFFA, DGAT1, DGAT2, DGCR8, DGKE, DGKQ, DHCR24, DHFR, DHPS, DHRS12, DHRS13, DHRS3, DHRS9, DHX15, DHX29, DHX33, DHX36,
DHX57, DHX8, DHX9, DIAPH1, DIAPH3, DIDO1, DIMT1, DIP2C-AS1, DIS3, DIS3L, DISP3, DIXDC1, DKFZp434P228, DKK1, DLAT, DLEU1, DLG2, DLG4, DLST, DLX4, DMAC2L, DMAP1, DMTF1, DMXL2, DNAAF10,
DNAAF11, DNAAF3, DNAAF5, DNAAF8, DNAH11, DNAH2, DNAI4, DNAI7, DNAJA1, DNAJA2, DNAJB11, DNAJB12, DNAJB14, DNAJB2, DNAJB4, DNAJB9, DNAJC10, DNAJC11, DNAJC14, DNAJC16, DNAJC19, DNAJC2, DNAJC24, DNAJC25, DNAJC25-GNG10,
DNAJC27, DNAJC28, DNAJC3, DNAJC30, DNAJC4, DNAJC5, DNAJC8, DNAL1, DNASE1, DNASE1L2, DNASE2, DND1, DNLZ, DNM1, DNM1L, DNM2, DNMBP, DNMT1, DNMT3B, DOCK4, DOCK7, DOHH, DOK4, DOP1A, DOP1B,
DORIP1, DOT1L, DPH1, DPH3, DPH7, DPM1, DPM2, DPP7, DPP8, DPP9, DPY19L4, DR1, DRAM1, DRAM2, DRAP1, DRC10, DRC12, DRC8, DRG2, DROSHA, DSC2, DSCAML1, DSCC1, DSP, DST,
DSTN, DSTYK, DTHD1, DTL, DTNB, DTNBP1, DTWD1, DTX3, DTX3L, DTX4, DTYMK, DUS1L, DUS4L, DUSP1, DUSP10, DUSP12, DUSP16, DUSP19, DUSP2, DUSP23, DUSP3, DUSP4, DUSP5, DUSP6, DUSP7,
DUT, DVL2, DVL3, DXO, DYNC1LI2, DYNC2H1, DYNC2I1, DYNC2I2, DYNC2LI1, DYNLL1, DYNLRB1, DYNLT1, DYNLT3, DYNLT4, DYRK2, DZANK1, DZIP3, E2F3, E2F4, E2F5, E2F6, E4F1, EARS2, EBAG9, EBPL,
ECE1, ECH1, ECHDC1, ECI1, ECT2, EDC4, EDEM1, EDEM2, EDN1, EEA1, EED, EEF1A1, EEF1AKMT2, EEF1AKMT4-ECE2, EEF1B2, EEF1D, EEF1G, EEF2, EEF2K, EEFSEC, EEIG1, EEIG2, EEPD1, EFCAB11, EFCAB14,
EFCAB7, EFNA1, EFNA2, EFNA4, EFNA5, EFNB1, EFNB2, EFR3A, EGF, EGFR, EGLN2, EGR1, EHBP1, EHBP1L1, EHD1, EHD4, EHF, EHHADH, EHMT1, EHMT2, EIF1, EIF1AD, EIF1B, EIF2A, EIF2AK1,
EIF2AK2, EIF2AK3, EIF2AK4, EIF2B1, EIF2B2, EIF2B3, EIF2B4, EIF2B5, EIF2D, EIF2S1, EIF2S3, EIF3A, EIF3B, EIF3D, EIF3F, EIF3G, EIF3H, EIF3J, EIF3M, EIF4A1, EIF4A2, EIF4B, EIF4E2, EIF4EBP2, EIF4EBP3,
EIF4G2, EIF4H, EIF5A2, EIF5B, EIF6, EIPR1, ELAC1, ELAC2, ELAPOR1, ELAVL3, ELF1, ELF2, ELF3, ELF4, ELK1, ELK4, ELL, ELL2, ELMO3, ELMOD2, ELMOD3, ELOB, ELOC, ELOVL1, ELOVL6,
ELP2, ELP3, EMC2, EMC4, EMC7, EMD, EME2, EMG1, EML2, EML6, EMP1, EMSY, ENAH, ENC1, ENDOD1, ENDOG, ENGASE, ENKD1, ENKUR, ENO1, ENO3, ENOPH1, ENPP3, ENTPD6, ENTR1,
EOLA2, EP400, EPB41, EPB41L4B, EPCAM, EPHA1, EPHA2, EPHB2, EPHB4, EPHX3, EPN1, EPN3, EPRS1, EPS15, EPS8, EPS8L1, EPS8L2, EPS8L3, ERAL1, ERBB2, ERBB3, ERBIN, ERCC1, ERCC5, ERCC6L2,
EREG, ERF, ERGIC1, ERI2, ERLEC1, ERLIN2, ERLN, ERMP1, ERN1, ERP27, ERP29, ERP44, ERRFI1, ERVK3-1, ESAM, ESCO1, ESD, ESF1, ESR2, ESRP1, ESRP2, ESRRG, ESYT1, ETF1, ETFA,
ETHE1, ETV1, ETV2, ETV3, ETV5, ETV6, EVA1C, EVI5L, EWSR1, EXD1, EXD3, EXOC1, EXOC3L1, EXOC5, EXOC8, EXOSC3, EXOSC4, EXOSC6, EXOSC7, EXOSC8, EXPH5, EXT1, EXTL2, EYS, EZH2,
EZR, F11R, F2RL1, F3, F5, F8, FAAH, FAAH2, FAF1, FAF2, FAHD1, FAM107B, FAM110A, FAM110C, FAM114A2, FAM117B, FAM120AOS, FAM120C, FAM131A, FAM133B, FAM135A, FAM13A, FAM149A, FAM156A, FAM162A,
FAM168A, FAM168B, FAM174B, FAM174C, FAM187A, FAM193B, FAM199X, FAM20B, FAM220A, FAM227A, FAM227B, FAM228B, FAM229B, FAM3C, FAM3D, FAM43A, FAM47E, FAM50A, FAM53C, FAM76B, FAM81A, FAM86C1P, FAM89B, FAM8A1, FAM91A1,
FAM9B, FANCA, FANCC, FANCG, FANCI, FANCM, FANK1, FAP, FARP2, FARS2, FASLG, FASN, FASTK, FASTKD1, FASTKD4, FASTKD5, FAT1, FBF1, FBH1, FBP1, FBRS, FBXL13, FBXL14, FBXL17, FBXL18,
FBXL19, FBXL5, FBXL9P, FBXO11, FBXO15, FBXO22, FBXO24, FBXO28, FBXO30, FBXO31, FBXO32, FBXO33, FBXO34, FBXO36, FBXO38, FBXO4, FBXO45, FBXO46, FBXO48, FBXW2, FBXW7, FBXW8, FBXW9, FCF1, FCHO2,
FCHSD2, FCRL6, FDX1, FDX2, FDXACB1, FEM1B, FERMT1, FERMT3, FERRY3, FEZ2, FFAR4, FGD3, FGD4, FGD6, FGF1, FGF18, FGF21, FGF9, FHDC1, FHIP1A, FHIP1B, FHL2, FIBP, FIG4, FIS1,
FITM2, FKBP10, FKBP14, FKBP15, FKBP2, FKBP3, FKBP4, FKBP7, FKBP9, FKSG63, FLCN, FLOT1, FLRT2, FLRT3, FLT3LG, FLVCR1, FLVCR2, FMC1, FMN1, FNBP1L, FNBP4, FNDC3A, FNDC3B, FNDC4, FNIP1,
FNIP2, FOS, FOSL1, FOSL2, FOXA1, FOXA2, FOXA3, FOXC1, FOXJ2, FOXJ3, FOXK1, FOXK2, FOXM1, FOXN2, FOXN3, FOXO1, FOXO3, FOXP2, FOXP4, FOXQ1, FOXRED1, FOXRED2, FRA10AC1, FRAS1, FRAT1,
FRAT2, FREY1, FRG1, FRK, FRMD4B, FRMD5, FRMD6, FRS3, FRY, FRYL, FSIP1, FTH1, FTL, FTO, FTSJ1, FUCA2, FURIN, FUS, FUT1, FUT2, FUT4, FUT8, FUZ, FYRD1, FZD1,
FZD5, FZD7, G0S2, G2E3, G3BP1, G3BP2, G6PC1, G6PC3, G6PD, GAB1, GABARAP, GABARAPL1, GABPA, GABPB1, GABPB2, GABRE, GADD45A, GADD45B, GADD45G, GALE, GALK2, GALM, GALNT10, GALNT11, GALNT12,
GALNT4, GALNT7, GALNT8, GALNT9, GALT, GANAB, GANC, GAPDH, GAREM1, GARIN2, GARIN4, GARS1, GAS2, GAS2L1, GATA6, GATAD1, GATAD2A, GATAD2B, GATB, GATC, GATD1, GBA2, GBP3, GCA, GCAT,
GCDH, GCG, GCH1, GCKR, GCLM, GCN1, GCNT3, GDAP2, GDF15, GDF5, GDF9, GDPD5, GDPGP1, GEM, GEMIN6, GEMIN7, GET3, GET4, GFER, GFI1B, GFM1, GFM2, GFPT1, GGA1, GGCT,
GGCX, GGNBP2, GHITM, GHR, GID8, GIGYF2, GIN1, GINM1, GINS1, GIPC1, GIPC2, GIT2, GJB3, GJB6, GJC2, GK5, GLB1, GLCE, GLG1, GLI4, GLIPR1, GLMN, GLRX, GLS, GLUD1,
GMCL1, GMDS, GMEB2, GMPPB, GNA14, GNAI3, GNAL, GNAS, GNB1, GNB1L, GNB2, GNG12, GNG3, GNG5, GNL1, GNPTG, GNS, GOLGA3, GOLGA5, GOLGA7, GOLGA7B, GOLGB1, GOLIM4, GOLM2, GOLPH3,
GOLT1A, GORASP2, GOSR1, GOSR2, GOT1, GOT2, GPAA1, GPALPP1, GPAT3, GPAT4, GPATCH11, GPATCH2, GPATCH4, GPBP1, GPBP1L1, GPC1, GPCPD1, GPD1L, GPER1, GPN1, GPN2, GPNMB, GPR108, GPR137, GPR156,
GPR160, GPR17, GPR173, GPR180, GPR19, GPR21, GPR35, GPR37, GPR39, GPR62, GPR87, GPRC5A, GPS2, GPT, GPT2, GPX1, GPX2, GPX4, GRAMD2A, GRAMD4, GRB7, GRHL2, GRHL3, GRHPR, GRIK2,
GRIK4, GRIPAP1, GRK2, GRK4, GRK5, GRPEL2, GRPR, GRWD1, GRXCR2, GSDMD, GSE1, GSK3A, GSK3B, GSKIP, GSPT1, GSS, GSTA4, GSTCD, GSTO1, GSTO2, GSTP1, GTF2A2, GTF2B, GTF2H1, GTF2H3,
GTF2I, GTF2IRD1, GTF3A, GTF3C2, GTF3C3, GTF3C4, GTF3C6, GTPBP10, GTPBP2, GTPBP3, GTPBP8, GUCA2A, GUCA2B, GUCD1, GUF1, GUSB, GVQW3, GXYLT1, GYS1, GZMM, H1-0, H1-10, H1-2, H1-3, H1-4,
H1-5, H2AC11, H2AC12, H2AC18, H2AC20, H2AC21, H2AC25, H2AC4, H2AC6, H2AC7, H2AX, H2AZ1, H2AZ2, H2BC11, H2BC12, H2BC13, H2BC14, H2BC15, H2BC17, H2BC18, H2BC21, H2BC26, H2BC3, H2BC4, H2BC5,
H2BC9, H3-3A, H3C1, H4C1, H6PD, HACD1, HACD2, HADH, HADHA, HAGH, HAGHL, HAL, HAMP, HAP1, HAPLN1, HAPSTR1, HARBI1, HARS1, HARS2, HAS2, HASPIN, HAUS2, HAUS3, HAUS5, HAUS8,
HAVCR2, HAX1, HBEGF, HBP1, HCAR1, HCFC1, HCFC1R1, HCN2, HDAC1, HDAC2, HDAC5, HDAC7, HDGF, HEATR1, HEATR5A, HEATR5B, HECA, HECTD1, HECTD3, HECTD4, HEG1, HELQ, HELZ, HEPH, HEPHL1,
HERC1, HERC5, HERPUD2, HES1, HES4, HES6, HES7, HEXB, HEXIM1, HEXIM2, HGD, HHLA2, HIBADH, HIBCH, HIGD1A, HIGD2B, HIKESHI, HILPDA, HINT3, HIP1R, HIRA, HJV, HK1, HKDC1, HLA-G,
HM13, HMBS, HMCES, HMGA1, HMGA2, HMGB1, HMGCR, HMGCS1, HMGN2, HMGN4, HMMR, HMOX1, HMOX2, HNF1A, HNF4A, HNF4G, HNMT, HNRNPA0, HNRNPA1, HNRNPA2B1, HNRNPA3, HNRNPAB, HNRNPC, HNRNPD, HNRNPDL,
HNRNPH3, HNRNPK, HNRNPL, HNRNPR, HNRNPU, HNRNPUL1, HNRNPUL2, HNRNPUL2-BSCL2, HOMER1, HOMEZ, HOXA10, HOXA11, HOXA13, HOXA3, HOXA5, HOXA6, HOXA9, HOXB3, HOXB4, HOXB5, HOXB6, HOXB8, HOXB9, HOXC12, HOXC6,
HPCA, HPCAL1, HPS3, HPS5, HPS6, HRCT1, HRH1, HROB, HS1BP3, HS3ST1, HSBP1L1, HSD17B1, HSD17B11, HSD17B12, HSD17B2, HSD17B8, HSF2BP, HSF4, HSP90AA1, HSPA1A, HSPA1B, HSPA1L, HSPA4, HSPA5, HSPA6,
HSPA8, HSPA9, HSPB1, HSPB6, HSPBAP1, HSPD1, HSPE1, HSPE1-MOB4, HSPH1, HTATIP2, HTATSF1, HTR1A, HTR5A, HUS1, HYAL2, HYCC2, HYI, HYOU1, IARS1, IBA57, IBTK, ICE2, ID1, ID2, IDE,
IDH1, IDH3B, IDI1, IDS, IER2, IER5, IER5L, IFI35, IFIH1, IFNGR1, IFRD1, IFRD2, IFT172, IFT20, IFT38, IFT46, IFT52, IFT56, IFT70B, IFT88, IFTAP, IGF1R, IGF2BP2, IGF2BP3, IGFBP6,
IGFL4, IGHMBP2, IGSF23, IGSF9, IGSF9B, IKBIP, IKBKB, IKBKE, IKBKG, IKZF3, IKZF4, IKZF5, IL11RA, IL13RA1, IL17RB, IL1R1, IL1RAP, IL1RN, IL23A, IL32, IL40, IL4I1, IL4R, IL5, IL6R,
IL6ST, ILDR1, ILF2, ILK, ILRUN, IMMP2L, IMPA2, IMPACT, IMPDH2, INAFM1, INAFM2, INAVA, INF2, ING1, ING4, ING5, INKA2, INO80, INO80B, INO80B-WBP1, INO80C, INPP1, INPP4B, INPP5B, INPP5E,
INPP5F, INPP5K, INSL4, INSR, INTS1, INTS12, INTS14, INTS15, INTS4, INTS5, INTS6, INVS, IPO11, IPO13, IPO4, IPO8, IQANK1, IQCC, IQCE, IQCH, IQCK, IQCM, IQCN, IQGAP1, IQGAP2,
IRAK2, IRF1, IRF2, IRF2BP1, IRF2BP2, IRF2BPL, IRF3, IRF6, IRF7, IRF9, IRS1, IRS2, IRX5, ISCA1, ISCU, ISG15, ISG20, ISG20L2, IST1, ISY1, ITFG2, ITGA1, ITGA2, ITGA3, ITGA7,
ITGAV, ITGB1, ITGB3BP, ITGB4, ITGB8, ITGBL1, ITPKA, ITPKC, ITPR1, ITPR2, ITPRID2, ITPRIPL2, IVL, IVNS1ABP, IWS1, IYD, IZUMO4, JADE1, JADE2, JAG1, JAK1, JARID2, JMJD1C, JMJD4, JMJD7,
JMJD8, JMY, JOSD2, JRK, JRKL, JSRP1, JUN, JUNB, JUND, JUP, KANK2, KANK3, KANSL1L, KANSL3, KAT5, KAT6A, KATNAL2, KATNBL1, KAZALD1, KBTBD2, KBTBD4, KBTBD6, KBTBD7, KCNA6, KCNAB2,
KCND1, KCNF1, KCNG3, KCNH7, KCNIP2, KCNJ11, KCNJ3, KCNK1, KCNK5, KCNK6, KCTD10, KCTD11, KCTD15, KCTD16, KCTD2, KCTD20, KCTD3, KCTD5, KCTD7, KDELR3, KDF1, KDM1A, KDM2A, KDM3A, KDM3B,
KDM4A, KDM4C, KDM4D, KDM5A, KDM5B, KDM5C, KDM6A, KDM6B, KDM7A, KDSR, KHDC4, KIAA0232, KIAA0586, KIAA0753, KIAA0825, KIAA1217, KIAA1328, KIAA1586, KIAA2013, KIF11, KIF16B, KIF18A, KIF1B, KIF20B, KIF23,
KIF27, KIF2C, KIF3B, KIFBP, KIFC1, KIFC3, KITLG, KIZ, KLC1, KLF10, KLF11, KLF3, KLF6, KLHDC1, KLHDC10, KLHDC2, KLHDC7A, KLHL18, KLHL2, KLHL20, KLHL25, KLHL27, KLHL28, KLHL3, KLHL40,
KLHL41, KLHL5, KLHL7, KLK10, KLK6, KLLN, KLRC2, KLRC3, KLRC4, KLRC4-KLRK1, KMT2A, KMT2B, KMT2C, KMT2D, KMT2E, KMT5A, KMT5B, KMT5C, KNL1, KNOP1, KNTC1, KPNA1, KPNA2, KPNA4, KPNA6,
KPNA7, KPTN, KRABD2, KRAS, KREMEN1, KRR1, KRT15, KRT16, KRT17, KRT18, KRT19, KRT5, KRT7, KRT8, KRT80, KRT86, KRTCAP3, KSR1, KTI12, KTN1, LACTB2, LAD1, LAMA3, LAMB2, LAMB3,
LAMC1, LAMC2, LAMP1, LAMTOR2, LAMTOR5, LANCL2, LAPTM4A, LARP1, LARP1B, LARP4, LARS1, LARS2, LAS1L, LASP1, LASP1NB, LATS2, LBHD1, LBX2, LCA5L, LCLAT1, LCMT2, LCN2, LCORL, LDAF1, LDAH,
LDHA, LDLR, LEKR1, LEMD2, LEMD3, LENG1, LEO1, LETM1, LETMD1, LFNG, LGALS3, LGALS3BP, LGALS4, LGMN, LGR4, LHB, LHFPL2, LHFPL5, LIG4, LIMA1, LIMK2, LIN28A, LIN37, LIN54, LIN7B,
LIN7C, LINC03040, LINS1, LIPA, LIPE, LIPG, LIPH, LLPH, LMAN2, LMNA, LMO4, LMO7, LMTK1, LMTK2, LNP1, LNPEP, LNX1, LNX2, LOC112694756, LONRF3, LOXHD1, LOXL4, LPAR2, LPCAT3, LPCAT4,
LPIN2, LPIN3, LPXN, LRATD2, LRBA, LRCH1, LRCH3, LRCH4, LRFN2, LRFN4, LRIG2, LRIG3, LRMDA, LRP1, LRP10, LRP11, LRP2BP, LRP3, LRP6, LRPPRC, LRR1, LRRC1, LRRC14, LRRC23, LRRC24,
LRRC27, LRRC28, LRRC31, LRRC37B, LRRC3C, LRRC41, LRRC46, LRRC47, LRRC49, LRRC57, LRRC58, LRRC61, LRRC73, LRRC74A, LRSAM1, LSG1, LSM10, LSM11, LSM14B, LSM8, LSMEM2, LSR, LTAP1, LTBP1, LTBP3,
LTBP4, LTBR, LTN1, LUC7L2, LURAP1L, LUZP1, LXN, LYPD3, LYPLA2, LYPLAL1, LYRM1, LYRM7, LYSMD1, LYZ, LZIC, LZTFL1, LZTS3, MAB21L4, MACC1, MACO1, MACROD1, MAD1L1, MAD2L1, MAD2L1BP, MADCAM1,
MADD, MAF1, MAFB, MAFG, MAFK, MAGI1, MAGI3, MAGIX, MAGOH, MAGOHB, MAGT1, MAIP1, MAMDC4, MAML1, MAML3, MAN1A2, MAN2A2, MAN2C1, MANBAL, MANEAL, MANSC1, MAOA, MAOB, MAP1LC3B, MAP2,
MAP2K1, MAP2K3, MAP2K6, MAP2K7, MAP3K1, MAP3K10, MAP3K11, MAP3K12, MAP3K13, MAP3K20, MAP3K4, MAP3K5, MAP3K6, MAP3K7, MAP3K8, MAP3K9, MAP4, MAP4K2, MAP4K3, MAP6D1, MAP7, MAP7D1, MAPDA, MAPK10, MAPK11,
MAPK13, MAPK14, MAPK1IP1L, MAPK6, MAPK8, MAPK8IP3, MAPKAPK5, MAPKBP1, MARCHF6, MARCHF7, MARCHF8, MARCKS, MARF1, MARK4, MARS2, MARVELD3, MASP2, MAST4, MASTL, MAT1A, MAT2A, MATCAP1, MATCAP2, MATR3, MAZ,
MB21D2, MBD5, MBD6, MBLAC1, MBLAC2, MBNL1, MBNL3, MBP, MBTD1, MBTPS2, MC1R, MCC, MCEE, MCF2L, MCF2L2, MCL1, MCM4, MCM7, MCM8, MCOLN1, MCRIP2, MCRS1, MCTP1, MCTP2, MDH1,
MDH1B, MDH2, MDK, MDM2, MDP1, ME1, ME2, MEAF6, MECOM, MECR, MED11, MED13, MED16, MED17, MED18, MED19, MED20, MED22, MED23, MED24, MED30, MED4, MED6, MED7, MED8,
MEF2B, MEF2D, MEGF6, MEGF8, MEIS1, MEIS2, MELTF, MEMO1, MEPCE, MERTK, MEST, MET, METAP1, METRN, METRNL, METTL15, METTL18, METTL21A, METTL23, METTL25, METTL25B, METTL26, METTL2A, METTL4, METTL9,
MEX3A, MEX3B, MFAP3, MFF, MFGE8, MGAT4B, MGAT5, MGME1, MGP, MGRN1, MGST1, MGST2, MIA2, MIA3, MIB1, MICAL3, MICALL1, MICOS10, MICOS10-NBL1, MICU2, MID1IP1, MIDN, MIEF1, MIGA1, MIGA2,
MILR1, MINDY2, MINK1, MINPP1, MIOS, MIOX, MIPEP, MIR1915HG, MIS18A, MISFA, MISP, MITD1, MIX23, MKI67, MKKS, MKLN1, MKNK1, MKNK2, MKRN2, MLEC, MLIP, MLLT6, MLPH, MLST8, MLX,
MMP1, MMP15, MMP19, MMP24OS, MMP7, MMRN2, MMS22L, MMUT, MNAT1, MNMIP1, MNS1, MNT, MNX1, MOB3A, MOB4, MOCS3, MOGAT3, MON2, MORC2, MORC3, MORC4, MORF4L2, MORN1, MORN2, MOSPD3,
MOV10, MOV10L1, MPC1, MPG, MPHOSPH10, MPHOSPH6, MPHOSPH8, MPIG6B, MPLKIP, MPPE1, MPST, MPZL2, MPZL3, MRE11, MRFAP1L1, MRM1, MROH8, MRPL1, MRPL10, MRPL12, MRPL13, MRPL15, MRPL16, MRPL17, MRPL18,
MRPL19, MRPL2, MRPL20, MRPL21, MRPL22, MRPL24, MRPL28, MRPL3, MRPL30, MRPL33, MRPL38, MRPL39, MRPL40, MRPL43, MRPL44, MRPL46, MRPL47, MRPL49, MRPL53, MRPL54, MRPL57, MRPL58, MRPS10, MRPS11, MRPS12

Transcription factor: NR1H2 (nuclear receptor subfamily 1 group H member 2)
